Human coronavirus 229E envelope protein (gene: E)
Homo sapiens, Enrichr library Virus-Host PPI P-HIPSTer 2020

Set type: human proteins that interact, or are predicted to interact, with a virus or viral protein
Resource: http://phipster.org/

Genes (21):
AP2A1, APP, ARHGEF4, BAG3, BRD10, BRD4, CDK2, CECR2, CSNK2A1, CTNNB1, EP300, ESR1, GRB2, GSK3B, HSPA4, RAD23B, SRC, STAT1, STAT3, STMN4, VARS1
